Organism: Rattus norvegicus
Source: miEAA, miRWalk GO mature

microRNAs (1):
rno-miR-199a-5p

microRNA set: GO0019789 sumo ligase activity
